# establishment of epithelial cell apical/basal polarity involved in camera-type eye morphogenesis

Organism: Danio rerio
Source: ZFIN single-gene phenotypes, by affected structure or process
Aspect: biological process

The specification and formation of the apicobasal polarity of an epithelial cell that contributes to the shaping of a camera-type eye.

Genes whose perturbation gives this phenotype (1):
- lama1 (laminin subunit alpha 1): (disrupted) lama1<uw1/uw1> ZDB-PUB-160625-6

Identifier: GO:0003412
Parent terms: is a establishment of epithelial cell apical/basal polarity; part of camera-type eye morphogenesis
